Organism: Rattus norvegicus
Source: Rat Genome Database disease ontology annotations (part 1 of 4)
Further genes annotated only to more specific terms: 3680
Evidence codes: ISO sequence orthology

Genes annotated directly (2551):
- 4933427D14Rikl: ISO from ClinVar PMID:25741868
- Aaas: ISO from ClinVar PMID:11159947
- Aars1 (alanyl-tRNA synthetase 1): ISO from ClinVar PMID:16199547; ISO from ClinVar PMID:21494555
- Aars2: ISO from ClinVar PMID:21549344
- Aass: ISO from ClinVar PMID:28492532
- Abat (4-aminobutyrate aminotransferase): ISO from ClinVar PMID:25741868
- Abca12: ISO from ClinVar PMID:25741868
- Abca4 (ATP binding cassette subfamily A member 4): ISO from ClinVar PMID:10090887
- Abcb11: ISO from ClinVar PMID:10579978
- Abcb4: ISO from ClinVar PMID:14999697
- Abcb6: ISO from ClinVar PMID:28492532
- Abcb7: ISO from ClinVar PMID:28492532
- Abcc2 (ATP binding cassette subfamily C member 2): ISO from ClinVar PMID:28492532
- Abcc6: ISO from ClinVar PMID:25741868
- Abcc8: ISO from ClinVar PMID:10204114; ISO from ClinVar PMID:10447255; ISO from ClinVar PMID:16186397; 1 more
- Abcd1 (ATP binding cassette subfamily D member 1): ISO from ClinVar PMID:11438993
- Abcd4: ISO from ClinVar PMID:25741868
- Abhd12: ISO from ClinVar PMID:25741868
- Abl1: ISO from ClinVar PMID:28492532
- Acad8: ISO from ClinVar PMID:16857760
- Acad9: ISO from ClinVar PMID:21057504
- Acadm (acyl-CoA dehydrogenase medium chain): ISO from ClinVar PMID:11346377
- Acads: ISO from ClinVar PMID:14506246
- Acadsb (acyl-CoA dehydrogenase, short/branched chain): ISO from ClinVar PMID:28492532
- Acadvl: ISO from ClinVar PMID:14517516
- Acan: ISO from ClinVar PMID:16080123
- Acat1: ISO from ClinVar PMID:28492532
- Acbd5: ISO from ClinVar PMID:28492532
- Acd: ISO from ClinVar PMID:17576681; ISO from ClinVar PMID:25741868
- Ace: ISO from ClinVar PMID:25741868
- Aco2: ISO from ClinVar PMID:28492532
- Acox1: ISO from ClinVar PMID:25741868
- Acp5 (acid phosphatase 5, tartrate resistant): ISO from ClinVar PMID:21217752
- Acsf3: ISO from ClinVar PMID:21785126
- Acsl4: ISO from ClinVar PMID:25741868
- Acta1: ISO from ClinVar PMID:12921789
- Actb: ISO from ClinVar PMID:12325076
- Actg1 (actin, gamma 1): ISO from ClinVar PMID:13680526
- Actg2: ISO from ClinVar PMID:24337657
- Actn1: ISO from ClinVar PMID:23434115
- Actn4: ISO from ClinVar PMID:25741868
- Acvr1: ISO from ClinVar PMID:19085907
- Adam17: ISO from ClinVar PMID:28492532
- Adam9: ISO from ClinVar PMID:28492532
- Adamts10: ISO from ClinVar PMID:25741868
- Adamts13: ISO from ClinVar PMID:25741868
- Adamts17: ISO from ClinVar PMID:25741868
- Adamts18: ISO from ClinVar PMID:25741868; ISO from ClinVar PMID:28492532
- Adamts2 (ADAM metallopeptidase with thrombospondin type 1 motif, 2): ISO from ClinVar PMID:25741868
- Adamts3: ISO from ClinVar PMID:30450763
- Adamtsl2: ISO from ClinVar PMID:25741868
- Adamtsl4: ISO from ClinVar PMID:25741868
- Adar: ISO from ClinVar PMID:15146470
- Adarb1: ISO from ClinVar PMID:25741868
- Adcy1: ISO from ClinVar PMID:25741868
- Adcy5: ISO from ClinVar PMID:11310626
- Adcy6: ISO from ClinVar PMID:25741868
- Adgrg1: ISO from ClinVar PMID:16240336
- Adgrg2: ISO from ClinVar PMID:25741868
- Adgrg6: ISO from ClinVar PMID:25741868
- Adgrv1: ISO from ClinVar PMID:24033266
- Adk: ISO from ClinVar PMID:25741868
- Adnp: ISO from ClinVar PMID:24531329
- Adprs: ISO from ClinVar PMID:25741868
- Adsl: ISO from ClinVar PMID:16839792
- Adss1: ISO from ClinVar PMID:28492532
- Aff2: ISO from ClinVar PMID:25741868
- Aff3: ISO from ClinVar PMID:25741868
- Aff4: ISO from ClinVar PMID:25730767
- Afg2a: ISO from ClinVar PMID:16199547
- Afg3l2: ISO from ClinVar PMID:25741868
- Aga: ISO from ClinVar PMID:11309371
- Agbl5: ISO from ClinVar PMID:28492532
- Agk: ISO from ClinVar PMID:25741868
- Agl: ISO from ClinVar PMID:17576681
- Ago1: ISO from ClinVar PMID:23809764
- Ago2: ISO from ClinVar PMID:25741868
- Agpat2: ISO from ClinVar PMID:25741868
- Agps: ISO from ClinVar PMID:25741868
- Agrn: ISO from ClinVar PMID:25741868
- Agt: ISO from ClinVar PMID:25741868
- Agtr1a: ISO from ClinVar PMID:25741868
- Agxt: ISO from ClinVar PMID:25741868
- Ahcy: ISO from ClinVar PMID:19177456
- Ahdc1: ISO from ClinVar PMID:24791903
- Ahi1: ISO from ClinVar PMID:25741868
- Aimp1: ISO from ClinVar PMID:25741868
- Aimp2: ISO from ClinVar PMID:25741868
- Aipl1: ISO from ClinVar PMID:28492532
- Aire: ISO from ClinVar PMID:10677297
- Akr1d1: ISO from ClinVar PMID:28492532
- Akt1: ISO from ClinVar PMID:25741868
- Akt2: ISO from ClinVar PMID:28492532
- Akt3 (AKT serine/threonine kinase 3): ISO from ClinVar PMID:28492532
- Alad: ISO from ClinVar PMID:28492532
- Alas2: ISO from ClinVar PMID:24829177
- Alb (albumin): ISO from ClinVar PMID:28492532
- Aldh18a1: ISO from ClinVar PMID:17576681
- Aldh3a2: ISO from ClinVar PMID:28492532
- Aldh5a1: ISO from ClinVar PMID:11243727
- Aldh7a1: ISO from ClinVar PMID:16491085
- Aldob: ISO from ClinVar PMID:18541450
- Alg1: ISO from ClinVar PMID:25741868
- Alg11: ISO from ClinVar PMID:28492532
- Alg12 (ALG12, alpha-1,6-mannosyltransferase): ISO from ClinVar PMID:25741868
- Alg13: ISO from ClinVar PMID:25741868
- Alg14: ISO from ClinVar PMID:25741868
- Alg2: ISO from ClinVar PMID:25741868
- Alg3: ISO from ClinVar PMID:25741868
- Alg6: ISO from ClinVar PMID:25741868
- Alg8: ISO from ClinVar PMID:17576681
- Alg9: ISO from ClinVar PMID:25741868
- Alox12b: ISO from ClinVar PMID:28492532
- Aloxe3: ISO from ClinVar PMID:25741868
- Alpk1: ISO from ClinVar PMID:28492532
- Alpl: ISO from ClinVar PMID:10332035
- Als2 (alsin Rho guanine nucleotide exchange factor ALS2): ISO from ClinVar PMID:11586298
- Alx3: ISO from ClinVar PMID:25741868
- Alx4: ISO from ClinVar PMID:19692347
- Amer1: ISO from ClinVar PMID:19079258
- Amh: ISO from ClinVar PMID:28492532
- Amhr2: ISO from ClinVar PMID:28492532
- Amn: ISO from ClinVar PMID:25741868
- Ampd1: ISO from ClinVar PMID:25741868
- Ampd2: ISO from ClinVar PMID:17576681
- Amt (aminomethyltransferase): ISO from ClinVar PMID:11139253
- Ank1: ISO from ClinVar PMID:25741868
- Ank2: ISO from ClinVar PMID:25741868
- Ank3: ISO from ClinVar PMID:23390136
- Ankh: ISO from ClinVar PMID:28492532
- Ankrd11: ISO from ClinVar PMID:15378538
- Ankrd17: ISO from ClinVar PMID:25741868
- Ankrd26: ISO from ClinVar PMID:25741868
- Anks6: ISO from ClinVar PMID:25741868
- Anln: ISO from ClinVar PMID:28106320
- Ano10: ISO from ClinVar PMID:25741868
- Ano3: ISO from ClinVar PMID:25741868
- Ano5: ISO from ClinVar PMID:25741868
- Ano6: ISO from ClinVar PMID:28492532
- Antxr1: ISO from ClinVar PMID:25741868
- Anxa11: ISO from ClinVar PMID:25741868
- Ap1b1: ISO from ClinVar PMID:30367527
- Ap1g1: ISO from ClinVar PMID:25741868
- Ap1s1: ISO from ClinVar PMID:16199547
- Ap1s2: ISO from ClinVar PMID:28492532
- Ap2m1: ISO from ClinVar PMID:25741868
- Ap2s1: ISO from ClinVar PMID:25741868
- Ap3b1 (adaptor related protein complex 3 subunit beta 1): ISO from ClinVar PMID:25741868
- Ap3d1: ISO from ClinVar PMID:17576681
- Ap4b1: ISO from ClinVar PMID:18414213
- Ap4e1: ISO from ClinVar PMID:28492532
- Ap4m1: ISO from ClinVar PMID:17576681
- Ap4s1: ISO from ClinVar PMID:28492532
- Ap5z1: ISO from ClinVar PMID:16199547
- Apc2: ISO from ClinVar PMID:25189415
- App: ISO from ClinVar PMID:24825865
- Aprt: ISO from ClinVar PMID:25741868
- Aptx: ISO from ClinVar PMID:21465257
- Aqp2: ISO from ClinVar PMID:25741868; ISO from ClinVar PMID:28492532
- Ar: ISO from ClinVar PMID:10359561
- Arcn1: ISO from ClinVar PMID:25741868
- Arfgef1: ISO from ClinVar PMID:25741868
- Arfgef2: ISO from ClinVar PMID:25741868
- Arhgap31: ISO from ClinVar PMID:25741868
- Arhgef18: ISO from ClinVar PMID:28492532
- Arhgef9: ISO from ClinVar PMID:16616186
- Arid1a: ISO from ClinVar PMID:22009941
- Arid1b: ISO from ClinVar PMID:10361086
- Arid2: ISO from ClinVar PMID:25741868
- Arl13b: ISO from ClinVar PMID:25741868
- Arl3: ISO from ClinVar PMID:28492532
- Arl6: ISO from ClinVar PMID:25741868
- Arl6ip1: ISO from ClinVar PMID:28492532
- Armc9: ISO from ClinVar PMID:28492532
- Arpc1b: ISO from ClinVar PMID:28492532
- Arsa: ISO from ClinVar PMID:25741868
- Arsb: ISO from ClinVar PMID:28492532
- Arsl: ISO from ClinVar PMID:12567415
- Arv1: ISO from ClinVar PMID:25741868
- Arx: ISO from ClinVar PMID:15248097
- Asah1: ISO from ClinVar PMID:28492532
- Ascc1: ISO from ClinVar PMID:25741868
- Ash1l: ISO from ClinVar PMID:25741868
- Asl: ISO from ClinVar PMID:11747432
- Asph: ISO from ClinVar PMID:28492532
- Aspm: ISO from ClinVar PMID:18414213
- Ass1: ISO from ClinVar PMID:11708871; ISO from ClinVar PMID:18925679
- Asxl1: ISO from ClinVar PMID:16412590
- Asxl2 (ASXL transcriptional regulator 2): ISO from ClinVar PMID:25741868
- Asxl3: ISO from ClinVar PMID:25741868
- Atad1: ISO from ClinVar PMID:28492532
- Atad3a: ISO from ClinVar PMID:25741868
- Atf6: ISO from ClinVar PMID:28492532
- Atl1: ISO from ClinVar PMID:15184642
- Atl3: ISO from ClinVar PMID:16199547
- Atn1: ISO from ClinVar PMID:25741868
- Atp13a2 (ATPase cation transporting 13A2): ISO from ClinVar PMID:16964263
- Atp1a1: ISO from ClinVar PMID:28492532
- Atp1a2: ISO from ClinVar PMID:15159495
- Atp1a3 (ATPase Na+/K+ transporting subunit alpha 3): ISO from ClinVar PMID:14499619
- Atp2a1: ISO from ClinVar PMID:25741868
- Atp2b1: ISO from ClinVar PMID:15178683
- Atp2b3: ISO from ClinVar PMID:10797423
- Atp2c1: ISO from ClinVar PMID:28492532
- Atp5f1a: ISO from ClinVar PMID:23599390
- Atp5f1d: ISO from ClinVar PMID:28492532
- Atp6ap1: ISO from ClinVar PMID:17576681
- Atp6ap2: ISO from ClinVar PMID:25741868
- Atp6v0a2: ISO from ClinVar PMID:25741868
- Atp6v0a4: ISO from ClinVar PMID:25741868
- Atp6v1a: ISO from ClinVar PMID:28492532
- Atp6v1b1: ISO from ClinVar PMID:24033266
- Atp6v1b2: ISO from ClinVar PMID:25741868
- Atp7a: ISO from ClinVar PMID:10570920
- Atp7b: ISO from ClinVar PMID:1000228; ISO from ClinVar PMID:10447265; ISO from ClinVar PMID:32685348
- Atp8a2: ISO from ClinVar PMID:28492532
- Atp8b1 (ATPase phospholipid transporting 8B1): ISO from ClinVar PMID:25741868
- Atr: ISO from ClinVar PMID:15987455
- Atrx: ISO from ClinVar PMID:10204841
- Atxn7: ISO from ClinVar PMID:25741868
- Auh: ISO from ClinVar PMID:28492532
- Auts2: ISO from ClinVar PMID:24776741
- Avp: ISO from ClinVar PMID:10677561
- Avpr2: ISO from ClinVar PMID:10820168
- B2m: ISO from ClinVar PMID:25741868
- B3galnt2: ISO from ClinVar PMID:16199547
- B3galt6: ISO from ClinVar PMID:25741868
- B3gat3: ISO from ClinVar PMID:25741868
- B3glct: ISO from ClinVar PMID:28492532
- B4galnt1: ISO from ClinVar PMID:25741868
- B4galt1: ISO from ClinVar PMID:25741868
- B4galt7: ISO from ClinVar PMID:25533962
- B4gat1: ISO from ClinVar PMID:25741868
- Bax: ISO from ClinVar PMID:10984511
- Baz2b: ISO from ClinVar PMID:25741868
- Bbs1 (Bardet-Biedl syndrome 1): ISO from ClinVar PMID:25741868
- Bbs10: ISO from ClinVar PMID:12083524
- Bbs12: ISO from ClinVar PMID:25741868
- Bbs2: ISO from ClinVar PMID:11567139
- Bbs4: ISO from ClinVar PMID:25741868
- Bbs7: ISO from ClinVar PMID:12567324
- Bbs9: ISO from ClinVar PMID:25741868
- Bcap31: ISO from ClinVar PMID:28492532
- Bche: ISO from ClinVar PMID:10446378
- Bckdha: ISO from ClinVar PMID:25741868
- Bckdhb: ISO from ClinVar PMID:28492532
- Bckdk: ISO from ClinVar PMID:28492532
- Bcl11a: ISO from ClinVar PMID:22542183
- Bcl11b: ISO from ClinVar PMID:19344873
- Bcor: ISO from ClinVar PMID:25741868
- Bcs1l: ISO from ClinVar PMID:11528392
- Best1: ISO from ClinVar PMID:28492532
- Bfsp1 (beaded filament structural protein 1): ISO from ClinVar PMID:28492532
- Bicd2: ISO from ClinVar PMID:17576681
- Bin1: ISO from ClinVar PMID:25741868
- Blm: ISO from ClinVar PMID:23129629
- Bloc1s3: ISO from ClinVar PMID:25741868
- Bmp1: ISO from ClinVar PMID:25741868
- Bmp2: ISO from ClinVar PMID:28492532
- Bmp4: ISO from ClinVar PMID:19249007
- Bmper: ISO from ClinVar PMID:28492532
- Bmpr1b: ISO from ClinVar PMID:25741868
- Bmpr2: ISO from ClinVar PMID:24033266
- Bnc2: ISO from ClinVar PMID:28492532
- Bola3: ISO from ClinVar PMID:28492532
- Bptf: ISO from ClinVar PMID:25741868
- Braf: ISO from ClinVar PMID:15035987
- Brat1: ISO from ClinVar PMID:16199547
- Brd4: ISO from ClinVar PMID:28492532
- Brf1 (BRF1 general transcription factor IIIB subunit): ISO from ClinVar PMID:25741868
- Brpf1: ISO from ClinVar PMID:25741868
- Brsk2: ISO from ClinVar PMID:25741868
- Brwd3: ISO from ClinVar PMID:17576681
- Bsnd: ISO from ClinVar PMID:24033266
- Btd: ISO from ClinVar PMID:10206677
- Btk: ISO from ClinVar PMID:28492532
- Bub1b: ISO from ClinVar PMID:17576681
- C1h19orf12: ISO from ClinVar PMID:20039086
- C1qb (complement C1q B chain): ISO from ClinVar PMID:25741868
- C1qbp: ISO from ClinVar PMID:28492532
- C1qc: ISO from ClinVar PMID:28492532
- C1s: ISO from ClinVar PMID:28492532
- C2cd3: ISO from ClinVar PMID:25741868
- C3: ISO from ClinVar PMID:17634448
- C6: ISO from ClinVar PMID:28492532
- C7: ISO from ClinVar PMID:16771861
- C8b (complement C8 beta chain): ISO from ClinVar PMID:28492532
- C9: ISO from ClinVar PMID:28492532
- Ca2: ISO from ClinVar PMID:25741868
- Ca5a: ISO from ClinVar PMID:25741868
- Ca8: ISO from ClinVar PMID:25741868
- Cabp2: ISO from ClinVar PMID:25741868
- Cacna1a: ISO from ClinVar PMID:10024348
- Cacna1d: ISO from ClinVar PMID:16199547
- Cacna1e: ISO from ClinVar PMID:17660294
- Cacna1f (calcium voltage-gated channel subunit alpha1 F): ISO from ClinVar PMID:28492532
- Cacna1g: ISO from ClinVar PMID:25741868
- Cacna1h: ISO from ClinVar PMID:25741868
- Cacna1s: ISO from ClinVar PMID:10639629
- Cacna2d2 (calcium voltage-gated channel auxiliary subunit alpha2delta 2): ISO from ClinVar PMID:25741868
- Cacna2d4: ISO from ClinVar PMID:28492532
- Cad: ISO from ClinVar PMID:25741868
- Cadm3: ISO from ClinVar PMID:28492532
- Camk2a: ISO from ClinVar PMID:25741868
- Camk2b: ISO from ClinVar PMID:28492532
- Camta1: ISO from ClinVar PMID:22693284
- Cant1: ISO from ClinVar PMID:19853239
- Capn1: ISO from ClinVar PMID:28492532
- Capn3 (calpain 3): ISO from ClinVar PMID:10330340
- Capn5: ISO from ClinVar PMID:25741868
- Card11: ISO from ClinVar PMID:28492532
- Card14: ISO from ClinVar PMID:25741868
- Card9: ISO from ClinVar PMID:25741868
- Carmil2: ISO from ClinVar PMID:28492532
- Cars2: ISO from ClinVar PMID:25741868
- Cask: ISO from ClinVar PMID:16199547
- Casp8 (caspase 8): ISO from ClinVar PMID:28492532
- Casq1: ISO from ClinVar PMID:25741868
- Casr: ISO from ClinVar PMID:11089548
- Cast: ISO from ClinVar PMID:28492532
- Cav1: ISO from ClinVar PMID:25741868
- Cc2d1a: ISO from ClinVar PMID:16033914
- Cc2d2a: ISO from ClinVar PMID:17576681
- Ccbe1: ISO from ClinVar PMID:16199547
- Ccdc78: ISO from ClinVar PMID:25741868
- Ccdc8: ISO from ClinVar PMID:28492532
- Ccdc88c: ISO from ClinVar PMID:18414213
- Ccm2: ISO from ClinVar PMID:25741868
- Ccn6: ISO from ClinVar PMID:22791401
- Ccnd2: ISO from ClinVar PMID:24705253
- Ccno (cyclin O): ISO from ClinVar PMID:28492532
- Cd151: ISO from ClinVar PMID:25741868
- Cd19: ISO from ClinVar PMID:28492532
- Cd2ap: ISO from ClinVar PMID:25741868
- Cd3d: ISO from ClinVar PMID:28492532
- Cd40: ISO from ClinVar PMID:28492532
- Cd40lg: ISO from ClinVar PMID:10366125
- Cd55: ISO from ClinVar PMID:28492532
- Cdan1: ISO from ClinVar PMID:25741868
- Cdc14a: ISO from ClinVar PMID:28492532
- Cdc42: ISO from ClinVar PMID:25741868
- Cdc42bpb (CDC42 binding protein kinase beta): ISO from ClinVar PMID:25741868
- Cdc45: ISO from ClinVar PMID:28492532
- Cdh11: ISO from ClinVar PMID:25741868
- Cdh2: ISO from ClinVar PMID:25741868; ISO from ClinVar PMID:28492532
- Cdh23: ISO from ClinVar PMID:11090341
- Cdh3: ISO from ClinVar PMID:25741868
- Cdhr1: ISO from ClinVar PMID:28492532
- Cdk10: ISO from ClinVar PMID:25741868
- Cdk13: ISO from ClinVar PMID:25741868
- Cdk5rap2: ISO from ClinVar PMID:18414213
- Cdkl5: ISO from ClinVar PMID:16611748
- Cdkn1c: ISO from ClinVar PMID:20503313
- Cdon: ISO from ClinVar PMID:25741868
- Cdt1: ISO from ClinVar PMID:25741868
- Cebpa (CCAAT/enhancer binding protein alpha): ISO from ClinVar PMID:14726504
- Cebpe: ISO from ClinVar PMID:28492532
- Cel: ISO from ClinVar PMID:25741868
- Cenpf: ISO from ClinVar PMID:25741868
- Cep104: ISO from ClinVar PMID:25741868
- Cep120: ISO from ClinVar PMID:25741868
- Cep135: ISO from ClinVar PMID:22521416
- Cep152: ISO from ClinVar PMID:16199547
- Cep164: ISO from ClinVar PMID:25741868
- Cep290: ISO from ClinVar PMID:16199547; ISO from ClinVar PMID:16909394
- Cep41: ISO from ClinVar PMID:22246503
- Cep55 (centrosomal protein 55): ISO from ClinVar PMID:16198290
- Cep57: ISO from ClinVar PMID:25741868
- Cep63: ISO from ClinVar PMID:28492532
- Cep78 (centrosomal protein 78): ISO from ClinVar PMID:28492532
- Cep83: ISO from ClinVar PMID:25741868
- Cerkl: ISO from ClinVar PMID:28492532
- Cert1: ISO from ClinVar PMID:17442665
- Cfb: ISO from ClinVar PMID:28492532
- Cfh: ISO from ClinVar PMID:25741868
- Cfi: ISO from ClinVar PMID:18374984
- Cfp: ISO from ClinVar PMID:28492532
- Cftr: ISO from ClinVar PMID:10200050
- Champ1: ISO from ClinVar PMID:23020937
- Chat: ISO from ClinVar PMID:25741868
- Chchd10: ISO from ClinVar PMID:25155093
- Chd2: ISO from ClinVar PMID:17576681
- Chd3: ISO from ClinVar PMID:15988005
- Chd4: ISO from ClinVar PMID:17576681
- Chd5: ISO from ClinVar PMID:25741868
- Chd7: ISO from ClinVar PMID:10590394; ISO from ClinVar PMID:15300250
- Chd8: ISO from ClinVar PMID:17576681
- Chm: ISO from ClinVar PMID:28492532
- Chmp1a: ISO from ClinVar PMID:28492532
- Chn1: ISO from ClinVar PMID:18653847
- Chrna1: ISO from ClinVar PMID:28492532
- Chrna2: ISO from ClinVar PMID:25741868
- Chrna3: ISO from ClinVar PMID:25741868
- Chrna4: ISO from ClinVar PMID:18414213
- Chrnb1: ISO from ClinVar PMID:28492532
- Chrnb2: ISO from ClinVar PMID:11906688
- Chrnd: ISO from ClinVar PMID:25741868
- Chrne: ISO from ClinVar PMID:25741868
- Chrng: ISO from ClinVar PMID:25741868
- Chst3: ISO from ClinVar PMID:25741868
- Chst6: ISO from ClinVar PMID:28492532
- Chsy1: ISO from ClinVar PMID:21129728
- Chuk: ISO from ClinVar PMID:28492532
- Cib2: ISO from ClinVar PMID:28492532
- Cic: ISO from ClinVar PMID:25741868
- Ciita: ISO from ClinVar PMID:28492532
- Cisd2: ISO from ClinVar PMID:25741868
- Cit (citron rho-interacting serine/threonine kinase): ISO from ClinVar PMID:25741868
- Ckap2l: ISO from ClinVar PMID:25741868
- Clcn1: ISO from ClinVar PMID:23810313
- Clcn2: ISO from ClinVar PMID:25741868
- Clcn3: ISO from ClinVar PMID:17652080
- Clcn4: ISO from ClinVar PMID:19377476
- Clcn5: ISO from ClinVar PMID:10906159
- Clcn7: ISO from ClinVar PMID:11741829
- Clcnka: ISO from ClinVar PMID:25741868
- Clcnkb: ISO from ClinVar PMID:25741868
- Cldn16: ISO from ClinVar PMID:25741868
- Cldn19: ISO from ClinVar PMID:25741868
- Cln3: ISO from ClinVar PMID:23142271
- Cln5: ISO from ClinVar PMID:17576681
- Cln6: ISO from ClinVar PMID:21990111
- Cln8: ISO from ClinVar PMID:10508524
- Clp1 (cleavage factor polyribonucleotide kinase subunit 1): ISO from ClinVar PMID:28492532
- Clpb: ISO from ClinVar PMID:16199547
- Clpp: ISO from ClinVar PMID:28492532
- Clrn1: ISO from ClinVar PMID:25741868
- Cltc: ISO from ClinVar PMID:1063406
- Cnga3: ISO from ClinVar PMID:11536077
- Cngb1: ISO from ClinVar PMID:25741868
- Cngb3: ISO from ClinVar PMID:28492532
- Cnksr2: ISO from ClinVar PMID:25741868
- Cnnm2: ISO from ClinVar PMID:25741868
- Cnnm4: ISO from ClinVar PMID:28492532
- Cnot1: ISO from ClinVar PMID:17576681
- Cnot3: ISO from ClinVar PMID:28492532
- Cntn1: ISO from ClinVar PMID:28492532
- Cntnap1: ISO from ClinVar PMID:25741868
- Cntnap2: ISO from ClinVar PMID:18179895
- Coa8: ISO from ClinVar PMID:25175347
- Cog1: ISO from ClinVar PMID:17576681
- Cog4: ISO from ClinVar PMID:25741868
- Cog5 (component of oligomeric golgi complex 5): ISO from ClinVar PMID:17576681
- Cog6: ISO from ClinVar PMID:25741868
- Cog7: ISO from ClinVar PMID:16199547 | susceptibility, ISO PMID:15107842
- Cog8: ISO from ClinVar PMID:25741868
- Col11a1: ISO from ClinVar PMID:16199547
- Col11a2 (collagen type XI alpha 2 chain): ISO from ClinVar PMID:15372529
- Col12a1: ISO from ClinVar PMID:16199547
- Col13a1: ISO from ClinVar PMID:25741868
- Col17a1: ISO from ClinVar PMID:16473856
- Col18a1: ISO from ClinVar PMID:25741868
- Col1a2: ISO from ClinVar PMID:11288717
- Col24a1: ISO from ClinVar PMID:19204719
- Col27a1: ISO from ClinVar PMID:24986830
- Col2a1 (collagen type II alpha 1 chain): ISO from ClinVar PMID:10353778
- Col3a1: ISO from ClinVar PMID:25741868
- Col4a1: ISO from ClinVar PMID:10713126
- Col4a2: ISO from ClinVar PMID:22209246
- Col4a3: ISO from ClinVar PMID:12028435
- Col4a4: ISO from ClinVar PMID:11970952
- Col4a5: ISO from ClinVar PMID:10561141
- Col6a1: ISO from ClinVar PMID:15689448
- Col6a2: ISO from ClinVar PMID:15689448
- Col6a3: ISO from ClinVar PMID:15689448
- Col7a1: ISO from ClinVar PMID:10232408
- Col8a2: ISO from ClinVar PMID:28492532
- Col9a1: ISO from ClinVar PMID:16199547
- Col9a2: ISO from ClinVar PMID:25741868
- Col9a3 (collagen type IX alpha 3 chain): ISO from ClinVar PMID:24273071
- Colec11 (collectin sub-family member 11): ISO from ClinVar PMID:25741868
- Colgalt1 (collagen beta(1-O)galactosyltransferase 1): ISO from ClinVar PMID:28492532
- Colq: ISO from ClinVar PMID:25741868
- Comp: ISO from ClinVar PMID:15756302
- Copa: ISO from ClinVar PMID:28492532
- Copb2: ISO from ClinVar PMID:28492532
- Coq2 (coenzyme Q2, polyprenyltransferase): ISO from ClinVar PMID:17855635
- Coq4: ISO from ClinVar PMID:25658047
- Coq6: ISO from ClinVar PMID:25741868
- Coq8a: ISO from ClinVar PMID:25131622
- Coq8b: ISO from ClinVar PMID:24270420
- Coq9 (coenzyme Q9): ISO from ClinVar PMID:17576681
- Coro1a: ISO from ClinVar PMID:25741868
- Cox10: ISO from ClinVar PMID:25741868
- Cox15: ISO from ClinVar PMID:12474143
- Cox20: ISO from ClinVar PMID:25741868
- Cox6b1: ISO from ClinVar PMID:25741868
- Cp: ISO from ClinVar PMID:16629161
- Cpap: ISO from ClinVar PMID:18414213; ISO from ClinVar PMID:25741868
- Cplane1: ISO from ClinVar PMID:16199547
- Cplx1: ISO from ClinVar PMID:28492532
- Cpox: ISO from ClinVar PMID:28492532
- Cps1: ISO from ClinVar PMID:21120950
- Cpt1a: ISO from ClinVar PMID:17576681
- Cpt2: ISO from ClinVar PMID:10090476
- Cr2: ISO from ClinVar PMID:25741868
- Cradd: ISO from ClinVar PMID:25741868
- Crb1: ISO from ClinVar PMID:25741868
- Crb2: ISO from ClinVar PMID:15851977
- Crbn (cereblon): ISO from ClinVar PMID:25741868
- Creb3l1: ISO from ClinVar PMID:25741868
- Crebbp: ISO from ClinVar PMID:11023789
- Creld1: ISO from ClinVar PMID:25741868
- Cript: ISO from ClinVar PMID:25741868
- Crlf1: ISO from ClinVar PMID:25741868
- Crtap: ISO from ClinVar PMID:25741868
- Crx (cone-rod homeobox): ISO from ClinVar PMID:28492532
- Cryba1: ISO from ClinVar PMID:11006214
- Cryba4: ISO from ClinVar PMID:28492532
- Crybb2: ISO from ClinVar PMID:23389822
- Crybb3 (crystallin, beta B3): ISO from ClinVar PMID:28492532
- Csde1: ISO from ClinVar PMID:25741868
- Csf1r: ISO from ClinVar PMID:24120500
- Csf2rb: ISO from ClinVar PMID:25741868
- Csf3r: ISO from ClinVar PMID:25741868
- Csgalnact1: ISO from ClinVar PMID:28492532
- Csnk2a1: ISO from ClinVar PMID:11574463
- Csnk2b (casein kinase 2 beta): ISO from ClinVar PMID:12244125
- Cspp1: ISO from ClinVar PMID:17576681
- Cstb: ISO from ClinVar PMID:15483648
- Ctbp1: ISO from ClinVar PMID:28492532
- Ctc1: ISO from ClinVar PMID:16199547
- Ctcf: ISO from ClinVar PMID:18654629
- Cth (cystathionine gamma-lyase): ISO from ClinVar PMID:25741868
- Ctla4: ISO from ClinVar PMID:25741868
- Ctnna2: ISO from ClinVar PMID:25741868
- Ctnnb1: ISO from ClinVar PMID:21903672
- Ctnnd2 (catenin delta 2): ISO from ClinVar PMID:12835311
- Ctns (cystinosin, lysosomal cystine transporter): ISO from ClinVar PMID:10444339
- Ctr9: ISO from ClinVar PMID:28492532
- Ctsa: ISO from ClinVar PMID:28492532
- Ctsc: ISO from ClinVar PMID:28492532
- Ctsd: ISO from ClinVar PMID:18762956
- Ctsf: ISO from ClinVar PMID:16199547
- Ctsk: ISO from ClinVar PMID:10074491
- Cubn: ISO from ClinVar PMID:25741868
- Cul3: ISO from ClinVar PMID:25741868
- Cul4b: ISO from ClinVar PMID:10978355
- Cul7: ISO from ClinVar PMID:16142236
- Cux1: ISO from ClinVar PMID:25741868
- Cux2: ISO from ClinVar PMID:25741868
- Cwc27: ISO from ClinVar PMID:25741868
- Cyb5r3: ISO from ClinVar PMID:25741868
- Cyba: ISO from ClinVar PMID:28492532
- Cybb: ISO from ClinVar PMID:1320378
- Cyfip2: ISO from ClinVar PMID:21107423
- Cyld: ISO from ClinVar PMID:25741868
- Cyp11a1: ISO from ClinVar PMID:25741868
- Cyp11b2: ISO from ClinVar PMID:25741868
- Cyp11b3: ISO from ClinVar PMID:25741868
- Cyp17a1: ISO from ClinVar PMID:28492532
- Cyp1b1: ISO from ClinVar PMID:21306220
- Cyp21a1: ISO from ClinVar PMID:12213891
- Cyp24a1: ISO from ClinVar PMID:21675912
- Cyp26b1: ISO from ClinVar PMID:25741868
- Cyp27b1: ISO from ClinVar PMID:20926527
- Cyp2u1: ISO from ClinVar PMID:23176821
- Cyp4f39: ISO from ClinVar PMID:28492532
- Cyp4v3: ISO from ClinVar PMID:28492532
- Cyp7b1: ISO from ClinVar PMID:19363635
- D2hgdh: ISO from ClinVar PMID:25741868
- Daam2: ISO from ClinVar PMID:25741868
- Dag1: ISO from ClinVar PMID:25741868
- Dagla (diacylglycerol lipase, alpha): ISO from ClinVar PMID:35737950
- Dars1: ISO from ClinVar PMID:25741868
- Dars2: ISO from ClinVar PMID:16199547
- Dbh: ISO from ClinVar PMID:28492532
- Dbr1: ISO from ClinVar PMID:25741868
- Dbt: ISO from ClinVar PMID:17576681
- Dcaf17: ISO from ClinVar PMID:25741868
- Dcc (DCC netrin 1 receptor): ISO from ClinVar PMID:28250454
- Dcdc2a: ISO from ClinVar PMID:25741868
- Dchs1: ISO from ClinVar PMID:25741868
- Dclre1c (DNA cross-link repair 1C): ISO from ClinVar PMID:25741868
- Dctn1: ISO from ClinVar PMID:15326253
- Dcx: ISO from ClinVar PMID:10369164
- Ddb2: ISO from ClinVar PMID:25741868
- Ddc: ISO from ClinVar PMID:15079002
- Ddhd1: ISO from ClinVar PMID:25741868
- Ddhd2: ISO from ClinVar PMID:28492532
- Ddr2: ISO from ClinVar PMID:28492532
- Ddrgk1: ISO from ClinVar PMID:28492532
- Ddx11: ISO from ClinVar PMID:25741868
- Ddx3x: ISO from ClinVar PMID:12535527
- Ddx41: ISO from ClinVar PMID:16199547
- Ddx59: ISO from ClinVar PMID:25741868
- Deaf1 (DEAF1 transcription factor): ISO from ClinVar PMID:24668509
- Degs1: ISO from ClinVar PMID:25741868
- Dennd5a: ISO from ClinVar PMID:25741868
- Depdc5: ISO from ClinVar PMID:16199547
- Dgat1: ISO from ClinVar PMID:23114594
- Dgke: ISO from ClinVar PMID:25741868
- Dguok: ISO from ClinVar PMID:12205643
- Dhcr24: ISO from ClinVar PMID:25741868
- Dhcr7: ISO from ClinVar PMID:10405455
- Dhdds: ISO from ClinVar PMID:28492532
- Dhodh: ISO from ClinVar PMID:28492532
- Dhtkd1: ISO from ClinVar PMID:17576681
- Dhx16: ISO from ClinVar PMID:25741868
- Dhx30 (DExH-box helicase 30): ISO from ClinVar PMID:25741868
- Dhx37: ISO from ClinVar PMID:25741868
- Diaph1: ISO from ClinVar PMID:24033266
- Dip2c: ISO from ClinVar PMID:25741868
- Dis3l2: ISO from ClinVar PMID:25741868
- Dlat: ISO from ClinVar PMID:25741868
- Dld: ISO from ClinVar PMID:11186938
- Dlg3: ISO from ClinVar PMID:25741868
- Dlg4: ISO from ClinVar PMID:25741868
- Dll1 (delta like canonical Notch ligand 1): ISO from ClinVar PMID:25741868
- Dll3: ISO from ClinVar PMID:12746394
- Dll4: ISO from ClinVar PMID:28492532
- Dlx3: ISO from ClinVar PMID:17950683
- Dlx5: ISO from ClinVar PMID:28492532
- Dmd: ISO from ClinVar PMID:28492532
- Dmxl2: ISO from ClinVar PMID:25741868
- Dnaaf6: ISO from ClinVar PMID:28492532
- Dnah10: ISO from ClinVar PMID:25741868
- Dnah17: ISO from ClinVar PMID:25741868
- Dnah5: ISO from ClinVar PMID:11788826
- Dnah9: ISO from ClinVar PMID:17576681
- Dnajb11: ISO from ClinVar PMID:25741868
- Dnajb2: ISO from ClinVar PMID:16199547
- Dnajb6: ISO from ClinVar PMID:25741868
- Dnajc12: ISO from ClinVar PMID:28492532
- Dnajc19: ISO from ClinVar PMID:28492532
- Dnajc21: ISO from ClinVar PMID:25741868
- Dnajc5: ISO from ClinVar PMID:25741868
- Dnajc6: ISO from ClinVar PMID:25741868
- Dnal1: ISO from ClinVar PMID:25741868
- Dnase1l3: ISO from ClinVar PMID:25741868
- Dnm1: ISO from ClinVar PMID:15040446
- Dnm1l: ISO from ClinVar PMID:20696759
- Dnm2: ISO from ClinVar PMID:17636067
- Dnmt1: ISO from ClinVar PMID:17576681
- Dnmt3a: ISO from ClinVar PMID:11836534
- Dnmt3b: ISO from ClinVar PMID:24577265
- Dock1: ISO from ClinVar PMID:17670792
- Dock2 (dedicator of cytokinesis 2): ISO from ClinVar PMID:24825865
- Dock3: ISO from ClinVar PMID:36413997
- Dock6: ISO from ClinVar PMID:25741868
- Dock7 (dedicator of cytokinesis 7): ISO from ClinVar PMID:17576681
- Dock8: ISO from ClinVar PMID:25741868
- Dok7: ISO from ClinVar PMID:16794080
- Donson: ISO from ClinVar PMID:25741868
- Dpagt1: ISO from ClinVar PMID:22742743
- Dpf2: ISO from ClinVar PMID:25741868
- Dph1 (diphthamide biosynthesis 1): ISO from ClinVar PMID:25741868
- Dpyd: ISO from ClinVar PMID:10071185
- Dpys (dihydropyrimidinase): ISO from ClinVar PMID:28492532
- Dpysl5: ISO from ClinVar PMID:25741868
- Drc1 (dynein regulatory complex subunit 1): ISO from ClinVar PMID:25741868
- Drc2: ISO from ClinVar PMID:28492532
- Drc4: ISO from ClinVar PMID:25741868
- Dscam: ISO from ClinVar PMID:28191889
- Dse (dermatan sulfate epimerase): ISO from ClinVar PMID:25741868
- Dsg1: ISO from ClinVar PMID:25741868
- Dsg4: ISO from ClinVar PMID:28492532
- Dst: ISO from ClinVar PMID:17576681
- Dtnbp1: ISO from ClinVar PMID:28492532
- Duox2: ISO from ClinVar PMID:17576681
- Dvl1: ISO from ClinVar PMID:25741868
- Dvl3: ISO from ClinVar PMID:25741868
- Dym: ISO from ClinVar PMID:12491225
- Dync1h1: ISO from ClinVar PMID:10862709
- Dync2h1: ISO from ClinVar PMID:17576681

Disease: genetic disease
A disease that has material basis in genetic variations in the human genome.
Identifier: DOID:630
Synonyms: genetic diseases; Genetic Disorder; genetic disorders; Hereditary Disease; Hereditary Diseases; HEREDITARY DISORDER
Parent terms: is a Congenital, Hereditary, and Neonatal Diseases and Abnormalities
Child terms with annotated genes: desquamative interstitial pneumonia (1); monogenic disease (4763); hereditary lymphedema (20); telomere biology disorder (1); progressive familial intrahepatic cholestasis (14); chromosomal disease (381); adrenocorticotropic hormone deficiency (2); familial hypertrophic cardiomyopathy (83); polygenic disease (141); Cenani-Lenz syndactyly syndrome (1); advanced sleep phase syndrome 3 (1); frontotemporal dementia and/or amyotrophic lateral sclerosis 3 (1); frontotemporal dementia and/or amyotrophic lateral sclerosis 4 (2); atrial heart septal defect 3 (1); atrial heart septal defect 4 (1); cataract 27 (2); brachydactyly type B1 (1); brachydactyly type E1 (2); brachydactyly type B2 (1); brachydactyly type E2 (1); brachydactyly type A1C (1); brachydactyly type A1D (1); thalassemia (120); primary hypertrophic osteoarthropathy (2); Marfan syndrome (98); Kallmann syndrome (12); inherited metabolic disorder (3038); BOCKENHEIMER SYNDROME (1); Nervous System Heredodegenerative Disorders (1218); Familial Dysalbuminemic Hyperthyroxinemia (1); Hereditary Eye Diseases (617); Aquaporin 1 Deficiency (1); Familial Hemophagocytic Lymphohistiocytoses (9); Familial Mixed Cryoglobulinemia (1); Sacral Agenesis with Vertebral Anomalies (1); Laminopathies (47); Congenital Hepatic Fibrosis (5); Nonimmune Chronic Idiopathic Neutropenia, Adult (2); Hereditary Neoplastic Syndromes (615); Genetic Skin Diseases (730); Familial Cirrhosis (1); Dwarfism (845); Congenital Pain Insensitivity (21)
